# neurotransmitter reuptake

Organism: Canis lupus familiaris
Source: Gene Ontology annotations
Aspect: biological process
Evidence codes: IEA electronic annotation

The directed movement of neurotransmitter molecules from the extrasynaptic space into the presynaptic cytosol.

Genes annotated directly (3):
- SLC6A1 (solute carrier family 6 member 1): involved in, IEA
- SLC6A4 (solute carrier family 6 member 4): involved in, IEA
- SLC6A2 (solute carrier family 6 member 2): involved in, IEA

Further genes annotated to more specific terms (8):
SLC18A1, SLC18A2, SLC18A3, SLC18B1, SLC22A1, SLC22A2, SLC22A3, SLC29A4

Identifier: GO:0098810
Parent terms: is a neurotransmitter uptake; is a establishment of localization in cell
Child terms with annotated genes: dopamine uptake involved in synaptic transmission (1); serotonin uptake (9); amino acid neurotransmitter reuptake (1)
